Disease: common bile duct neoplasm
Species: Saccharomyces cerevisiae S288C
Database: Alliance of Genome Resources disease annotations
Description: Tumor or cancer of the COMMON BILE DUCT including the AMPULLA OF VATER and the SPHINCTER OF ODDI.
Identifier: DOID:4608
Synonyms: common bile duct neoplasms; neoplasm of common bile duct
Parent terms: is a biliary tract benign neoplasm; is a common bile duct disease; is a Bile Duct Neoplasms
Evidence codes: IEA electronic annotation

Associated genes (1):
- MEU1 (S-methyl-5-thioadenosine phosphorylase): marker via orthology, IEA based on MTAP (Hsa)
